establishment of neuroblast polarity
Canis lupus familiaris, Gene Ontology annotations

The specification and formation of the apicobasal polarity of a neuroblast cell, a progenitor of the central nervous system.

Identifier: GO:0045200
Synonyms: establishment of neuroblast cell polarity
Parent terms: is a establishment of cell polarity; is a establishment or maintenance of neuroblast polarity
Aspect: biological process
Evidence codes: IEA electronic annotation; ISS sequence or structural similarity

Genes annotated directly (2):
- DOCK7 (dedicator of cytokinesis 7): involved in, IEA
- RAB10 (RAB10, member RAS oncogene family): involved in, ISS
